NADP+ metabolic process
Schizosaccharomyces pombe, Gene Ontology annotations

The chemical reactions and pathways involving nicotinamide adenine dinucleotide phosphate (NADP+), a coenzyme that interconverts with its reduced form, NADPH, in many redox and biosynthetic reactions.

Identifier: GO:0006739
Synonyms: NADP (oxidized) metabolic process; NADP (oxidized) metabolism; NADP (reduced) metabolic process; NADP (reduced) metabolism; NADP metabolic process; NADP metabolism
Parent terms: is a purine nucleotide metabolic process; is a nicotinamide nucleotide metabolic process
Child terms with annotated genes: NADPH regeneration (12); NADP+ biosynthetic process (4); NADP+ catabolic process (1)
Aspect: biological process
Evidence codes: IBA biological aspect of ancestor

Genes annotated directly (1):
- idp1 (isocitrate dehydrogenase Idp1): involved in, IBA

Further genes annotated to more specific terms (16):
- gcd1 (glucose-6-phosphate 1-dehydrogenase)
- gnd1 (phosphogluconate dehydrogenase)
- idn1 (gluconokinase)
- pgl1 (6-phosphogluconolactonase)
- pos5 (NADH kinase Pos5)
- rbk1 (ribokinase)
- rki1 (ribose 5-phosphate isomerase)
- rpe1 (ribulose phosphate 3-epimerase)
- SPOM_SPAC1B1.02C (NAD/NADH kinase)
- SPOM_SPAC3C7.13C (glucose-6-phosphate 1-dehydrogenase)
- SPOM_SPAC3H5.11 (NAD/NADH kinase)
- SPOM_SPBC1778.03C (NADH pyrophosphatase)
- SPOM_SPCC24B10.02C (NAD/NADH kinase)
- tal1 (transaldolase)
- tkt1 (transketolase)
- zwf1 (glucose-6-phosphate 1-dehydrogenase)
